complex cortical dysplasia with other brain malformations 2
Rattus norvegicus, Alliance of Genome Resources disease annotations

A complex cortical dysplasia with other brain malformations that has material basis in autosomal dominant inheritance of heterozygous mutation in the kinesin family member 5C (KIF5C) gene on chromosome 2q23.

Identifier: DOID:0090133
Synonyms: CDCBM2
Parent terms: is a autosomal dominant disease; is a complex cortical dysplasia with other brain malformations
Evidence codes: IEA electronic annotation

Associated genes (1):
- Kif5c (kinesin family member 5C): implicated via orthology, IEA based on KIF5C (Hsa)
